SERPINA3
Homo sapiens, miEAA, miRTarBase mature

microRNAs (21):
hsa-miR-4723-3p hsa-miR-2355-3p hsa-miR-197-3p hsa-miR-4776-3p hsa-miR-138-2-3p hsa-miR-3183 hsa-miR-4659a-5p hsa-miR-137-3p hsa-miR-499b-5p hsa-miR-676-3p hsa-miR-3614-5p hsa-miR-6852-3p hsa-miR-335-5p hsa-miR-5590-5p hsa-miR-4659b-5p hsa-miR-26b-3p hsa-miR-3909 hsa-miR-6769b-3p hsa-miR-6817-3p hsa-miR-7111-3p hsa-miR-6500-3p
